Hydronephrosis
Homo sapiens, Enrichr library DisGeNET

Set type: genes associated with a disease
Resource: https://www.disgenet.org

Genes (110):
- BCOR (BCL6 corepressor)
- SIX1 (SIX homeobox 1)
- EGR1 (early growth response 1)
- PEX26 (peroxisomal biogenesis factor 26)
- ACTG1 (actin gamma 1)
- B3GLCT (beta 3-glucosyltransferase)
- PLD1 (phospholipase D1)
- CYP1A1 (cytochrome P450 family 1 subfamily A member 1)
- ATP7A (ATPase copper transporting alpha)
- TGFB1 (transforming growth factor beta 1)
- STRA6 (signaling receptor and transporter of retinol STRA6)
- GATA3 (GATA binding protein 3)
- MASP1 (MBL associated serine protease 1)
- NSDHL (NAD(P) dependent 3-beta-hydroxysteroid dehydrogenase NSDHL)
- FGFR1 (fibroblast growth factor receptor 1)
- EPHA4 (EPH receptor A4)
- PEX2 (peroxisomal biogenesis factor 2)
- GPC4 (glypican 4)
- GPC3 (glypican 3)
- SEMA3E (semaphorin 3E)
- ARNT2 (aryl hydrocarbon receptor nuclear translocator 2)
- PTGS2 (prostaglandin-endoperoxide synthase 2)
- C12orf57 (chromosome 12 open reading frame 57)
- ROR2 (ROR family WNT receptor 2)
- NFIA (nuclear factor I A)
- ITGA6 (integrin subunit alpha 6)
- HPSE2 (heparanase 2 (inactive))
- ZIC3 (Zic family zinc finger 3)
- WNT5A (Wnt family member 5A)
- CHRM3 (cholinergic receptor muscarinic 3)
- FGFR2 (fibroblast growth factor receptor 2)
- PIGN (phosphatidylinositol glycan anchor biosynthesis class N)
- PEX3 (peroxisomal biogenesis factor 3)
- PEX5 (peroxisomal biogenesis factor 5)
- C16orf95 (chromosome 16 open reading frame 95)
- RBM10 (RNA binding motif protein 10)
- PIGL (phosphatidylinositol glycan anchor biosynthesis class L)
- WASHC5 (WASH complex subunit 5)
- NBN (nibrin)
- UBR1 (ubiquitin protein ligase E3 component n-recognin 1)
- SOX17 (SRY-box transcription factor 17)
- G6PC3 (glucose-6-phosphatase catalytic subunit 3)
- FOXF1 (forkhead box F1)
- KCNJ1 (potassium inwardly rectifying channel subfamily J member 1)
- BRAF (B-Raf proto-oncogene, serine/threonine kinase)
- SOX9 (SRY-box transcription factor 9)
- PEX12 (peroxisomal biogenesis factor 12)
- TBX15 (T-box transcription factor 15)
- CRTAP (cartilage associated protein)
- ZCCHC14 (zinc finger CCHC-type containing 14)
- SETBP1 (SET binding protein 1)
- IL1B (interleukin 1 beta)
- MKKS (MKKS centrosomal shuttling protein)
- PEX14 (peroxisomal biogenesis factor 14)
- CHD7 (chromodomain helicase DNA binding protein 7)
- DHCR7 (7-dehydrocholesterol reductase)
- RAB23 (RAB23, member RAS oncogene family)
- RNU4ATAC (RNA, U4atac small nuclear)
- TAPT1 (transmembrane anterior posterior transformation 1)
- AHR (aryl hydrocarbon receptor)
- EBP (EBP cholestenol delta-isomerase)
- DYNC2I2 (dynein 2 intermediate chain 2)
- NAA10 (N-alpha-acetyltransferase 10, NatA catalytic subunit)
- DYNC2H1 (dynein cytoplasmic 2 heavy chain 1)
- LRIG2 (leucine rich repeats and immunoglobulin like domains 2)
- TBXAS1 (thromboxane A synthase 1)
- GLI3 (GLI family zinc finger 3)
- B4GAT1 (beta-1,4-glucuronyltransferase 1)
- WFS1 (wolframin ER transmembrane glycoprotein)
- DYNC2I1 (dynein 2 intermediate chain 1)
- ACTB (actin beta)
- DVL1 (dishevelled segment polarity protein 1)
- WDR35 (WD repeat domain 35)
- USP9X (ubiquitin specific peptidase 9 X-linked)
- ERBB3 (erb-b2 receptor tyrosine kinase 3)
- FLNA (filamin A)
- PORCN (porcupine O-acyltransferase)
- TBX18 (T-box transcription factor 18)
- PEX19 (peroxisomal biogenesis factor 19)
- PEX16 (peroxisomal biogenesis factor 16)
- XDH (xanthine dehydrogenase)
- PEX1 (peroxisomal biogenesis factor 1)
- CCBE1 (collagen and calcium binding EGF domains 1)
- PTGES (prostaglandin E synthase)
- TP63 (tumor protein p63)
- ATRX (ATRX chromatin remodeler)
- LTBP4 (latent transforming growth factor beta binding protein 4)
- CHST14 (carbohydrate sulfotransferase 14)
- DLG1 (discs large MAGUK scaffold protein 1)
- PEX10 (peroxisomal biogenesis factor 10)
- SHH (sonic hedgehog signaling molecule)
- ITGB4 (integrin subunit beta 4)
- PEX13 (peroxisomal biogenesis factor 13)
- RAD51C (RAD51 paralog C)
- EGF (epidermal growth factor)
- IDH2 (isocitrate dehydrogenase (NADP(+)) 2)
- ARID1B (AT-rich interaction domain 1B)
- FANCB (FA complementation group B)
- PLEC (plectin)
- TBX1 (T-box transcription factor 1)
- HOXD13 (homeobox D13)
- SALL4 (spalt like transcription factor 4)
- PEX6 (peroxisomal biogenesis factor 6)
- CDKN1C (cyclin dependent kinase inhibitor 1C)
- KAT6B (lysine acetyltransferase 6B)
- PEX11B (peroxisomal biogenesis factor 11 beta)
- EPHA7 (EPH receptor A7)
- KANSL1 (KAT8 regulatory NSL complex subunit 1)
- IFT80 (intraflagellar transport 80)
- CPT2 (carnitine palmitoyltransferase 2)
